CDC73 (Homo sapiens): relations recorded in curated interaction databases

CDC73 interacts with ACACA (BioGRID) [PMID 24981860]; ACTN1 (BioGRID) [PMID 27462432]; ACTN2 (BioGRID) [PMID 18687124]; ACTN3 (BioGRID) [PMID 18687124]; ACTN4 (BioGRID) [PMID 27462432]; ACTR2 (IntAct) [PMID 29774127]; ALAS1 (IntAct/BioGRID) [PMID 25416956, 25910212, 31515488]; ALB (BioGRID) [PMID 27462432]; ALCAM (BioGRID) [PMID 27462432]; ALDOA (BioGRID) [PMID 27462432]; ANP32B (BioGRID) [PMID 27462432]; ANXA1 (BioGRID) [PMID 27462432]; ANXA2 (BioGRID) [PMID 27462432]; ANXA6 (IntAct/BioGRID/HPRD) [PMID 16169070]; AP3B1 (BioGRID) [PMID 26344197]; AP3D1 (BioGRID) [PMID 26344197]; AP3S1 (BioGRID) [PMID 26344197]; AP4S1 (IntAct/BioGRID) [PMID 26496610]; AR (IntAct/BioGRID) [PMID 33640491]; ARF1 (BioGRID) [PMID 27462432]; ARF3 (BioGRID) [PMID 27462432]; ARF4 (BioGRID) [PMID 27462432]; ARFGEF2 (BioGRID) [PMID 22863883]; ASH2L (IntAct/DIP/BioGRID) [PMID 19136632]; ATF1 (BioGRID) [PMID 29884807].
CDC73 interacts with ATP5F1A (BioGRID) [PMID 27462432]; ATP5F1B (BioGRID) [PMID 27462432]; ATR (BioGRID) [PMID 30541148]; AURKB (BioGRID) [PMID 23443559]; B2M (IntAct) [PMID 28169297]; BCL9 (IntAct/HPRD) [PMID 16630820, 17113272]; BCL9L (BioGRID) [PMID 17113272]; BIN1 (BioGRID) [PMID 31815296]; BIRC3 (BioGRID) [PMID 30948266]; BMX (IntAct/BioGRID) [PMID 31980649]; BRCA1 (BioGRID) [PMID 34591612]; BRD4 (IntAct/DIP/BioGRID) [PMID 26659056, 32416067]; BRD7 (BioGRID) [PMID 30940648]; BRPF1 (IntAct/BioGRID) [PMID 26496610]; C1orf131 (IntAct/BioGRID) [PMID 26496610]; CALM1 (BioGRID) [PMID 33961781, 35271311]; CALM2 (BioGRID) [PMID 33961781, 35271311]; CALM3 (BioGRID) [PMID 33961781, 35271311]; CALR (BioGRID) [PMID 27462432]; CAND1 (BioGRID) [PMID 27462432]; CANX (BioGRID) [PMID 27462432]; CAPZB (BioGRID) [PMID 27462432]; CBX3 (BioGRID) [PMID 34079125]; CCDC88B (BioGRID) [PMID 27462432]; CCNF (BioGRID) [PMID 33729478].
CDC73 interacts with CCNK (IntAct/DIP) [PMID 26659056]; CCNT1 (IntAct/DIP) [PMID 26659056]; CCT2 (BioGRID) [PMID 27462432]; CCT3 (BioGRID) [PMID 27462432]; CCT4 (BioGRID) [PMID 27462432]; CCT5 (BioGRID) [PMID 27462432]; CCT6A (BioGRID) [PMID 27462432]; CCT8 (BioGRID) [PMID 27462432]; CD44 (IntAct/BioGRID) [PMID 26496610]; CDC5L (IntAct/BioGRID) [PMID 20467437]; CDK11A (BioGRID) [PMID 36736316]; CDK11B (BioGRID) [PMID 36736316]; CDK12 (IntAct/DIP) [PMID 26659056]; CDK9 (IntAct/DIP/BioGRID) [PMID 17643375, 26659056]; CEP70 (IntAct/BioGRID) [PMID 21900206, 25416956, 25910212, 32296183]; CFL1 (BioGRID) [PMID 27462432]; CFTR (IntAct) [PMID 36012204]; CHD4 (BioGRID) [PMID 28977666]; CHMP4B (BioGRID) [PMID 31586073]; CHUK (BioGRID) [PMID 22863883]; CIAO1 (BioGRID) [PMID 23891004, 37689310]; CIT (BioGRID) [PMID 31586073]; CLEC16A (BioGRID) [PMID 36538041]; CLTC (BioGRID) [PMID 27462432]; CLTCL1 (BioGRID) [PMID 18687124, 27462432].
CDC73 interacts with CNN3 (BioGRID) [PMID 27462432]; CNTROB (IntAct/BioGRID) [PMID 26496610]; COG3 (BioGRID) [PMID 22863883]; CPSF1 (IntAct/DIP/BioGRID) [PMID 19136632]; CPSF2 (IntAct/DIP/BioGRID) [PMID 19136632]; CPSF3 (IntAct/DIP/BioGRID) [PMID 19136632]; CPSF4 (IntAct/DIP/BioGRID) [PMID 19136632]; CPSF6 (BioGRID) [PMID 35271311]; CSE1L (BioGRID) [PMID 27462432]; CSTF2 (IntAct/DIP/BioGRID) [PMID 19136632]; CSTF3 (IntAct/DIP/BioGRID) [PMID 19136632]; CTNNB1 (IntAct/BioGRID/HPRD) [PMID 16630820, 21726809, 29774127]; CTR9 (IntAct/DIP/BioGRID/HPRD) [PMID 15632063, 15923622, 16024656, 18469135, 19136632, 20178742 and 14 more]; CUL1 (BioGRID) [PMID 27462432]; DCD (BioGRID) [PMID 27462432]; DCPS (BioGRID) [PMID 29478914]; DDA1 (BioGRID) [PMID 37689310]; DDAH2 (IntAct/BioGRID) [PMID 21900206]; DDRGK1 (BioGRID) [PMID 32807901]; DDX23 (BioGRID) [PMID 34079125]; DES (BioGRID) [PMID 18687124, 33961781]; DHRS2 (BioGRID) [PMID 27462432]; DHX8 (BioGRID) [PMID 34079125]; DMPK (BioGRID) [PMID 18687124]; DNAJA1 (BioGRID) [PMID 27462432].
CDC73 interacts with DNMT3A (BioGRID) [PMID 21406692]; DNMT3B (BioGRID) [PMID 21406692]; DSG1 (BioGRID) [PMID 27462432]; DSP (BioGRID) [PMID 27462432]; EEA1 (BioGRID) [PMID 18687124]; EEF1A1 (BioGRID) [PMID 27462432]; EEF1A2 (BioGRID) [PMID 27462432]; EEF1D (BioGRID) [PMID 27462432]; EEF1G (BioGRID) [PMID 27462432]; EEF2 (BioGRID) [PMID 27462432]; EFTUD2 (BioGRID) [PMID 28515276]; EHMT2 (IntAct) [PMID 29774127]; EIF2S1 (BioGRID) [PMID 27462432]; EIF2S3 (BioGRID) [PMID 27462432]; ELOA (BioGRID) [PMID 33298525]; ELOB (IntAct/BioGRID) [PMID 26496610, 31253590]; ELOF1 (BioGRID) [PMID 34108663]; ENO1 (BioGRID) [PMID 27462432]; EP300 (BioGRID) [PMID 33742100]; EPRS1 (BioGRID) [PMID 27462432]; ERMAP (IntAct/BioGRID) [PMID 28514442]; ERP44 (BioGRID) [PMID 27462432]; ESR2 (BioGRID) [PMID 29509190]; EXOC7 (BioGRID) [PMID 27462432]; FAF1 (IntAct/BioGRID) [PMID 21900206].
CDC73 interacts with FBXO21 (BioGRID) [PMID 27462432]; FBXO3 (BioGRID) [PMID 27462432]; FHL2 (BioGRID) [PMID 18687124]; FIP1L1 (IntAct/DIP) [PMID 19136632]; FKBP4 (BioGRID) [PMID 27462432]; FLG2 (BioGRID) [PMID 27462432]; FLNA (BioGRID) [PMID 27462432]; FLNB (BioGRID) [PMID 27462432]; FLNC (BioGRID) [PMID 27462432]; FMR1 (IntAct) [PMID 32525608]; FSD2 (IntAct/BioGRID) [PMID 25416956, 25910212, 31515488]; FUS (BioGRID) [PMID 29884807]; FZR1 (BioGRID) [PMID 33306668]; G3BP1 (BioGRID) [PMID 26777405]; G6PD (BioGRID) [PMID 27462432]; GAPDH (IntAct/BioGRID) [PMID 27462432, 30021884]; GATA4 (BioGRID) [PMID 35182466]; GBF1 (BioGRID) [PMID 27462432]; GC (IntAct/BioGRID/HPRD) [PMID 16169070]; GNA12 (BioGRID) [PMID 27462432]; GNA13 (BioGRID) [PMID 27462432]; GOLGA2 (IntAct/BioGRID) [PMID 25416956, 25910212, 31515488, 32296183]; GOLGA6L9 (IntAct/BioGRID) [PMID 32296183]; GPRASP2 (BioGRID) [PMID 24778252]; GRB10 (IntAct/BioGRID) [PMID 31980649].
CDC73 interacts with GTF2F1 (BioGRID) [PMID 22939629]; H1-1 (BioGRID) [PMID 24360965]; H1-2 (BioGRID) [PMID 24360965]; H2BC10 (BioGRID) [PMID 34079125]; H2BC21 (BioGRID) [PMID 27462432]; H2BC4 (BioGRID) [PMID 34079125]; H2BC6 (BioGRID) [PMID 34079125]; H2BC7 (BioGRID) [PMID 34079125]; H2BC8 (BioGRID) [PMID 34079125]; H3-4 (BioGRID) [PMID 27462432]; H3C1 (BioGRID) [PMID 22451921]; H3C10 (BioGRID) [PMID 22451921]; H3C11 (BioGRID) [PMID 22451921]; H3C12 (BioGRID) [PMID 22451921]; H3C2 (BioGRID) [PMID 22451921]; H3C3 (BioGRID) [PMID 22451921]; H3C4 (BioGRID) [PMID 22451921]; H3C6 (BioGRID) [PMID 22451921]; H3C7 (BioGRID) [PMID 22451921]; H3C8 (BioGRID) [PMID 22451921]; H4C1 (BioGRID) [PMID 30804502]; H4C11 (BioGRID) [PMID 30804502]; H4C12 (BioGRID) [PMID 30804502]; H4C13 (BioGRID) [PMID 30804502]; H4C14 (BioGRID) [PMID 30804502].
CDC73 interacts with H4C15 (BioGRID) [PMID 30804502]; H4C16 (BioGRID) [PMID 30804502]; H4C2 (BioGRID) [PMID 30804502]; H4C3 (BioGRID) [PMID 30804502]; H4C4 (BioGRID) [PMID 30804502]; H4C5 (BioGRID) [PMID 30804502]; H4C6 (BioGRID) [PMID 30804502]; H4C8 (BioGRID) [PMID 30804502]; H4C9 (BioGRID) [PMID 30804502]; HADHA (BioGRID) [PMID 27462432]; HAP1 (IntAct/BioGRID) [PMID 21900206]; HDAC2 (BioGRID) [PMID 30737378]; HK1 (BioGRID) [PMID 27462432]; HM13 (BioGRID) [PMID 27462432]; HMGB1 (IntAct/BioGRID) [PMID 29721183]; HNRNPF (BioGRID) [PMID 27462432]; HNRNPK (BioGRID) [PMID 27462432]; HSD17B4 (BioGRID) [PMID 27462432]; HSF2BP (IntAct/BioGRID) [PMID 21900206, 32296183]; HSP90AA1 (BioGRID) [PMID 20305087, 27462432]; HSP90AB1 (BioGRID) [PMID 27462432]; HSP90B1 (BioGRID) [PMID 27462432]; HSPA2 (BioGRID) [PMID 27462432]; HSPA4 (IntAct/BioGRID/HPRD) [PMID 16169070]; HSPA5 (BioGRID) [PMID 27462432].
CDC73 interacts with HSPA8 (BioGRID) [PMID 27462432]; HSPA9 (BioGRID) [PMID 27462432]; HSPB1 (BioGRID) [PMID 27462432]; HSPD1 (BioGRID) [PMID 27462432]; HTRA4 (IntAct/BioGRID) [PMID 31470122]; IMPACT (IntAct/BioGRID) [PMID 26496610]; ITFG1 (IntAct/BioGRID) [PMID 21900206]; ITGB1 (BioGRID) [PMID 27462432]; JUN (IntAct) [PMID 25609649]; JUP (BioGRID) [PMID 27462432]; KARS1 (BioGRID) [PMID 27462432]; KASH5 (IntAct/BioGRID) [PMID 25416956, 25910212]; KCNH2 (IntAct/BioGRID/HPRD) [PMID 16169070]; KIAA1549 (IntAct/HPRD) [PMID 16169070]; KIDINS220 (IntAct/HPRD) [PMID 16169070]; KMT2A (IntAct/BioGRID) [PMID 20541477]; KMT2C (IntAct/DIP/BioGRID) [PMID 19136632]; LANCL1 (BioGRID) [PMID 27462432]; LARP7 (BioGRID) [PMID 29845934]; LDHA (BioGRID) [PMID 27462432]; LEO1 (IntAct/DIP/BioGRID) [PMID 15632063, 15923622, 16024656, 18469135, 19136632, 20178742 and 11 more]; LRRK2 (IntAct) [PMID 31046837]; MCM3AP (IntAct/BioGRID) [PMID 21900206]; MEPCE (BioGRID) [PMID 17643375]; MICAL1 (IntAct) [PMID 29774127].
CDC73 interacts with MIF (BioGRID) [PMID 27462432]; MKS1 (BioGRID) [PMID 35170427]; MLLT1 (IntAct) [PMID 20541477]; MLLT3 (IntAct/DIP) [PMID 20541477, 26659056]; MRPS15 (IntAct/BioGRID) [PMID 26496610]; MSN (BioGRID) [PMID 27462432]; MTHFD1 (BioGRID) [PMID 27462432]; MTUS2 (IntAct/BioGRID) [PMID 25416956, 25910212, 32296183]; MYC (BioGRID) [PMID 26687678, 30415952, 36424410]; MYH14 (BioGRID) [PMID 22863883]; MYH9 (BioGRID) [PMID 22863883, 27462432]; MYL12A (BioGRID) [PMID 22863883]; MYO3B (BioGRID) [PMID 27462432]; NANOG (BioGRID) [PMID 26687479]; NBEAL2 (IntAct) [PMID 29187380]; NCL (BioGRID) [PMID 27049334]; NEFH (BioGRID) [PMID 27462432]; NEUROG3 (BioGRID) [PMID 33961781]; NNMT (BioGRID) [PMID 27462432]; NTRK1 (BioGRID) [PMID 25921289]; NUCB2 (BioGRID) [PMID 27462432]; NUMA1 (BioGRID) [PMID 26344197]; NUP50 (BioGRID) [PMID 34079125]; NUP98 (BioGRID) [PMID 22863883]; NUPR1 (BioGRID) [PMID 32780723].
CDC73 interacts with NXF1 (BioGRID) [PMID 29395067]; PAF1 (IntAct/DIP/BioGRID) [PMID 15632063, 15923622, 16024656, 18469135, 19136632, 19410543 and 15 more]; PAICS (BioGRID) [PMID 27462432]; PARP1 (BioGRID) [PMID 34079125]; PCBP1 (BioGRID) [PMID 27462432]; PCBP3 (BioGRID) [PMID 27462432]; PCNA (BioGRID) [PMID 27462432]; PDIA6 (BioGRID) [PMID 27462432]; PFDN4 (BioGRID) [PMID 24981860]; PFDN5 (BioGRID) [PMID 24981860]; PFDN6 (BioGRID) [PMID 24981860]; PFN1 (BioGRID) [PMID 27462432]; PGD (BioGRID) [PMID 27462432]; PHF5A (BioGRID) [PMID 24981860]; PHGDH (BioGRID) [PMID 27462432]; PICK1 (IntAct/BioGRID) [PMID 32296183]; PIP (IntAct/BioGRID) [PMID 24981860]; PITHD1 (IntAct/BioGRID/HPRD) [PMID 16169070]; PKM (BioGRID) [PMID 27462432]; PLEKHA4 (BioGRID) [PMID 31091453]; PLG (BioGRID) [PMID 27462432]; POLR1G (BioGRID) [PMID 34079125]; POLR2A (IntAct/DIP/BioGRID) [PMID 15632063, 15923622, 16024656, 26659056]; POLR2C (BioGRID) [PMID 34079125]; POLR2G (IntAct/BioGRID) [PMID 26496610].
CDC73 interacts with POTEE (BioGRID) [PMID 27462432]; PPA1 (BioGRID) [PMID 27462432]; PPP1CC (BioGRID) [PMID 30344098]; PRDX1 (BioGRID) [PMID 27462432]; PRKDC (BioGRID) [PMID 27462432]; PRKN (BioGRID) [PMID 35256949, 35509820]; PRMT1 (BioGRID) [PMID 34728620]; PRSS1 (BioGRID) [PMID 27462432]; PSMC2 (BioGRID) [PMID 27462432]; PSMD2 (BioGRID) [PMID 27462432]; PTPN11 (IntAct/BioGRID) [PMID 21726809, 26742426, 35938192]; PTPN6 (BioGRID) [PMID 28675297, 35938192]; PYGO2 (IntAct/HPRD) [PMID 16630820]; RAB10 (BioGRID) [PMID 27462432]; RAB1A (BioGRID) [PMID 27462432]; RAB1B (BioGRID) [PMID 27462432]; RAB2A (BioGRID) [PMID 27462432]; RAB30 (BioGRID) [PMID 27462432]; RAB40A (BioGRID) [PMID 27462432]; RAB40AL (BioGRID) [PMID 27462432]; RAB5A (BioGRID) [PMID 27462432]; RAB5C (BioGRID) [PMID 27462432]; RAB8A (BioGRID) [PMID 27462432]; RABEP1 (IntAct/BioGRID) [PMID 32296183]; RAD18 (BioGRID) [PMID 31076518].
CDC73 interacts with RAD51 (IntAct/BioGRID) [PMID 26496610]; RAN (BioGRID) [PMID 27462432]; RANBP2 (BioGRID) [PMID 15632063]; RARS1 (BioGRID) [PMID 27462432]; RBBP5 (IntAct/DIP/BioGRID) [PMID 19136632]; RC3H2 (BioGRID) [PMID 30209976]; RCCD1 (IntAct/BioGRID) [PMID 24981860]; RFX5 (IntAct/BioGRID) [PMID 26496610]; RIOK1 (BioGRID) [PMID 21081503]; RNF20 (IntAct/BioGRID) [PMID 22021426, 27462432, 32296183]; RNF40 (BioGRID) [PMID 22021426]; RNGTT (BioGRID) [PMID 29395067]; RNH1 (BioGRID) [PMID 27462432]; RPL11 (BioGRID) [PMID 27462432]; RPL22 (BioGRID) [PMID 27462432]; RPL7 (BioGRID) [PMID 27462432]; RPLP0 (BioGRID) [PMID 27462432]; RPN1 (BioGRID) [PMID 27462432]; RPN2 (BioGRID) [PMID 27462432]; RPS10 (BioGRID) [PMID 27462432]; RPS17 (BioGRID) [PMID 27462432]; RPS27A (BioGRID) [PMID 27462432]; RPS3 (BioGRID) [PMID 27462432]; RPS5 (BioGRID) [PMID 27462432]; RPS6 (IntAct) [PMID 29774127].
CDC73 interacts with RPSA (BioGRID) [PMID 27462432]; RRAGA (BioGRID) [PMID 19136632]; RRP1B (IntAct) [PMID 20926688]; RTF1 (IntAct/BioGRID) [PMID 15923622, 16024656, 20178742, 35831314]; RUVBL2 (BioGRID) [PMID 27462432]; SAR1B (BioGRID) [PMID 27462432]; SCAMP3 (IntAct/BioGRID) [PMID 26496610]; SEC63 (HPRD) [PMID 15632063]; SETDB1 (IntAct) [PMID 29774127]; SFN (BioGRID) [PMID 27462432]; SKIC2 (BioGRID) [PMID 24981860]; SKIC3 (BioGRID) [PMID 24981860]; SKIC8 (IntAct/DIP/BioGRID) [PMID 16024656, 19136632, 20178742, 20305087, 22451921, 24981860 and 6 more]; SLC3A2 (BioGRID) [PMID 27462432]; SLC7A5 (BioGRID) [PMID 27462432]; SLX4 (BioGRID) [PMID 37071664]; SMG7 (BioGRID) [PMID 29395067]; SNCA (BioGRID) [PMID 36634849]; SNRPA (BioGRID) [PMID 35271311]; SNRPA1 (BioGRID) [PMID 27462432]; SNRPB (BioGRID) [PMID 35271311]; SNRPC (BioGRID) [PMID 35271311]; SNW1 (IntAct/BioGRID) [PMID 20467437]; SOX2 (IntAct/BioGRID) [PMID 23667531]; SRP9 (BioGRID) [PMID 35271311].
CDC73 interacts with SRRM2 (BioGRID) [PMID 26344197]; SSRP1 (BioGRID) [PMID 35271311]; STIP1 (BioGRID) [PMID 33239621]; SUPT5H (IntAct/BioGRID) [PMID 26496610, 29395067, 35271311]; SUV39H1 (BioGRID) [PMID 21726809]; SYMPK (IntAct/DIP) [PMID 19136632]; TAGLN (IntAct) [PMID 32774160]; TAGLN2 (BioGRID) [PMID 27462432]; TCEA1 (IntAct/BioGRID) [PMID 20178742]; TCF4 (IntAct/HPRD) [PMID 16630820]; TCF7L2 (BioGRID) [PMID 16630820]; TCP1 (BioGRID) [PMID 27462432]; TERF2IP (BioGRID) [PMID 34079125]; TES (BioGRID) [PMID 28378594]; TFCP2 (IntAct/BioGRID) [PMID 25416956, 25910212]; TFRC (BioGRID) [PMID 27462432]; TIPARP (BioGRID) [PMID 35439318]; TOB1 (HPRD) [PMID 15632063]; TOMM20 (IntAct/HPRD) [PMID 16169070]; TOP1 (BioGRID) [PMID 35271311]; TRIM23 (IntAct/BioGRID) [PMID 32296183]; TRIM28 (BioGRID) [PMID 29955894]; TRIM67 (BioGRID) [PMID 36215168]; TSGA10 (IntAct/BioGRID) [PMID 25416956, 25910212]; TTC33 (BioGRID) [PMID 24981860].
CDC73 interacts with TUBA1A (IntAct) [PMID 27291054]; TUBB3 (IntAct) [PMID 27291054]; TUBB8 (BioGRID) [PMID 27462432]; TULP2 (IntAct/BioGRID) [PMID 28514442, 33961781]; TXNIP (BioGRID) [PMID 29378950]; UBA1 (BioGRID) [PMID 27462432]; UBA52 (BioGRID) [PMID 27462432]; UBB (BioGRID) [PMID 27462432]; UBC (BioGRID) [PMID 27462432]; UBE2A (IntAct) [PMID 19410543]; UBE2B (IntAct) [PMID 19410543]; UBE2L3 (IntAct) [PMID 29774127]; UBR5 (BioGRID) [PMID 35551175]; UFL1 (BioGRID) [PMID 32807901]; UHRF2 (BioGRID) [PMID 27114453]; UQCRQ (IntAct/BioGRID) [PMID 26496610]; URI1 (IntAct) [PMID 15923622]; USP12 (BioGRID) [PMID 35742816]; USP15 (BioGRID) [PMID 35742816]; USP25 (BioGRID) [PMID 35742816]; USP28 (BioGRID) [PMID 35742816]; USP37 (BioGRID) [PMID 35742816]; VCP (BioGRID) [PMID 27462432]; VIM (BioGRID) [PMID 27462432]; VIRMA (BioGRID) [PMID 29507755].
CDC73 interacts with VPS37B (IntAct/BioGRID) [PMID 25416956]; WDR82 (BioGRID) [PMID 37689310]; WWC1 (IntAct/BioGRID/HPRD) [PMID 16169070]; XPO1 (BioGRID) [PMID 26673895]; XRCC6 (BioGRID) [PMID 30585729]; YWHAB (BioGRID) [PMID 27462432]; YWHAE (BioGRID) [PMID 27462432]; YWHAQ (BioGRID) [PMID 27462432]; YWHAZ (BioGRID) [PMID 27462432]; ZBTB38 (BioGRID) [PMID 29490077]; ZC3H18 (BioGRID) [PMID 29298432]; ZNF330 (BioGRID) [PMID 34079125]; ZNF598 (BioGRID) [PMID 28685749]; ZRANB1 (BioGRID) [PMID 33853758, 35944360].
CDC73 is in a complex with CTR9 (IntAct/CORUM) [PMID 14681455, 16307923, 20178742, 33811920]; LEO1 (IntAct/CORUM) [PMID 14681455, 16307923, 20178742, 33811920]; PAF1 (IntAct/CORUM) [PMID 14681455, 16307923, 20178742, 33811920]; RTF1 (IntAct) [PMID 14681455, 20178742, 33811920]; SKIC8 (IntAct/CORUM) [PMID 14681455, 16307923, 20178742, 33811920].